Phenotype: posterior lateral line neuromast development
Species: Danio rerio
Database: ZFIN single-gene phenotypes, by affected structure or process
Description: The process whose specific outcome is the progression of the posterior lateral line neuromast over time, from its formation to the mature structure. The neuromast is the sensory receptor of the anterior lateral line system and is composed of a population of sensory hair cells, and nonsensory supporting cells and mantle cells. Neuromast are located superficially on the epithelium or in lateral line canals.
Identifier: GO:0048919
Parent terms: is a neuromast development; part of posterior lateral line development
Child terms with annotated genes: posterior lateral line neuromast deposition (10); posterior lateral line neuromast hair cell differentiation (7)
Aspect: biological process

Genes whose perturbation gives this phenotype (4):
- slc12a5b (solute carrier family 12 member 5b): (decreased process quality) WT + MO1-slc12a5b ZDB-PUB-130118-5
- wnk1b (WNK lysine deficient protein kinase 1b): (decreased process quality) zf106Tg + MO1-wnk1b ZDB-PUB-130118-5; (decreased process quality) zf106Tg + MO3-wnk1b ZDB-PUB-130118-5; (decreased process quality) mi2Tg + MO3-wnk1b ZDB-PUB-130118-5; 2 more
- eya4 (EYA transcriptional coactivator and phosphatase 4): (disrupted) AB + MO2-eya4 ZDB-PUB-080922-14; (disrupted) AB + MO1-eya4 ZDB-PUB-080922-14
- shroom3 (shroom family member 3): (disrupted) zf106Tg + MO1-shroom3 ZDB-PUB-121127-2

Further genes annotated to more specific terms (17):
cacna1da cdh23 epcam ext2 f11r.1 gnb1a hdac3 ildr1b insm1a kremen1 ndrg2 prnprs3 s1pr2 sh3pxd2aa slc17a8 src tgfb1a
